(S)-2-(5-amino-1-(5-phospho-D-ribosyl)imidazole-4-carboxamido) succinate lyase (fumarate-forming) activity
Caenorhabditis elegans, Gene Ontology annotations

Catalysis of the reaction: (S)-2-(5-amino-1-(5-phospho-D-ribosyl)imidazole-4-carboxamido)succinate = fumarate + 5-amino-1-(5-phospho-D-ribosyl)imidazole-4-carboxamide.

Identifier: GO:0070626
Parent terms: is a amidine-lyase activity
Aspect: molecular function
Evidence codes: IBA biological aspect of ancestor; IEA electronic annotation

Genes annotated directly (1):
- adsl-1 (Adenylosuccinate lyase): enables, IBA; IEA
